Organism: Sus scrofa
Source: Gene Ontology annotations
Aspect: biological process
Evidence codes: IBA biological aspect of ancestor

Genes annotated directly (1):
- AQP1 (aquaporin 1): involved in, IBA

Further genes annotated to more specific terms (6):
- EPO (erythropoietin)
- WNK1 (WNK lysine deficient protein kinase 1)
- WNK3 (WNK lysine deficient protein kinase 3)
- RCSD1 (RCSD domain containing 1)
- AKR1B1 (aldo-keto reductase family 1 member B)
- OXSR1 (oxidative stress responsive kinase 1)

GO term: hyperosmotic response
Any process that results in a change in state or activity of a cell or an organism (in terms of movement, secretion, enzyme production, gene expression, etc.) as a result of detection of, or exposure to, a hyperosmotic environment, i.e. an environment with a higher concentration of solutes than the organism or cell.
Identifier: GO:0006972
Synonyms: HOG response; hypertonic response; response to hypertonicity
Parent terms: is a response to osmotic stress
Child terms with annotated genes: hyperosmotic salinity response (1); cellular hyperosmotic response (7)
